pyrimidine nucleotide import into mitochondrion
Danio rerio, Gene Ontology annotations

The process in which a pyrimidine nucleotide is transported across the mitochondrial inner membrane, into the mitochondrial matrix.

Identifier: GO:1990519
Synonyms: mitochondrial pyrimidine nucleotide import
Parent terms: is a pyrimidine nucleotide transport; is a pyrimidine-containing compound transmembrane transport; is a nucleotide transmembrane transport
Aspect: biological process
Evidence codes: IBA biological aspect of ancestor

Genes annotated directly (3):
- slc25a33 (solute carrier family 25 member 33): involved in, IBA
- slc25a36a (solute carrier family 25 member 36a): involved in, IBA
- slc25a36b (solute carrier family 25 member 36b): involved in, IBA
